peroxisomal membrane
Homo sapiens, Harmonizome dataset COMPARTMENTS Text-mining Protein Localization Evidence Scores

The lipid bilayer surrounding a peroxisome. (Gene Ontology, GO_0005778)

Set type: cellular component
Association: protein-cellular component associations from automated text-mining of biomedical literature
Measurement: association by text-mining

Genes (102):
SLC25A17, PEX14, ABCD1, PEX16, PEX3, PEX19, ABCD3, ABCD2, PEX26, PEX1, CAT, PEX6, PEX5, PEX2, GNPAT, PEX11B, PEX13, PEX10, PGAM5, MPV17L, PXMP4, MOCS2, ELOVL1, DAO, PEX12,
PEX5L, SLC27A2, MFF, UBE2H, PRDX5, DNM1L, ACBD5, HAO1, HAO2, UBE2D2, MPV17, SCP2, ABCD4, SEC16B, TTC4, ACOX1, DET1, MDH2, MDH1, LONP2, ACOT12, A4GALT, ALDH3A2, HACL1, DNAJC7,
RBKS, SLC38A4, AGXT, IDH2, ALLC, TNNT3, PEX7, CYB5A, GPX3, PPARA, DECR1, SEC16A, ACAA1, BAAT, SZRD1, MBOAT2, SRA1, SRP54, GPLD1, SLC27A4, RAB18, SOD2, SLC6A1, SRI, CCDC62,
GSR, FIS1, CRAT, HHAT, MGST1, DNM1, STIP1, UBE2S, GET4, ACAA2, SEC61A1, SSH1, GDA, SLC16A1, NBR1, KLK15, KLRB1, RPL3, SLC16A7, HADH, SDHB, GAPDH, MGAT4C, MGAM, TXNDC9,
CS, PLA2G1B
